# cd81

Organism: Homo sapiens
Source: Harmonizome dataset GeneRIF Biological Term Annotations
Set type: biological term
Association: gene-biological term associations from literature-supported statements describing functions of genes
Measurement: association by literature curation

CD81 molecule. The protein encoded by this gene is a member of the transmembrane 4 superfamily, also known as the tetraspanin family. Most of these members are cell-surface proteins that are characterized by the presence of four hydrophobic domains. The proteins mediate signal transduction events that play a role in the regulation of cell development, activation, growth and motility. This encoded protein is a cell surface glycoprotein that is known to complex with integrins. This protein appears to promote muscle cell fusion and support myotube maintenance. Also it may be involved in signal transduction. This gene is localized in the tumor-suppressor gene region and thus it is a candidate gene for malignancies. Two transcript variants encoding different isoforms have been found for this gene. [provided by RefSeq, Jul 2014] (NCBI Entrez Gene Database, 975)

Genes (37):
- SCARB1 (scavenger receptor class B member 1)
- ITGB1 (integrin subunit beta 1)
- CD81 (CD81 molecule)
- CD19 (CD19 molecule)
- EZR (ezrin)
- CLDN1 (claudin 1)
- CLDN6 (claudin 6)
- MARCHF4 (membrane associated ring-CH-type finger 4)
- CD9 (CD9 molecule)
- CD44 (CD44 molecule (IN blood group))
- PRKCB (protein kinase C beta)
- LCK (LCK proto-oncogene, Src family tyrosine kinase)
- PTGFRN (prostaglandin F2 receptor inhibitor)
- PRNP (prion protein (Kanno blood group))
- CLDN9 (claudin 9)
- CD63 (CD63 molecule)
- MSN (moesin)
- CD82 (CD82 molecule)
- ITGA4 (integrin subunit alpha 4)
- MMP14 (matrix metallopeptidase 14)
- CCL5 (C-C motif chemokine ligand 5)
- YWHAE (tyrosine 3-monooxygenase/tryptophan 5-monooxygenase activation protein epsilon)
- RDX (radixin)
- TFRC (transferrin receptor)
- CXCL8 (C-X-C motif chemokine ligand 8)
- RAC1 (Rac family small GTPase 1)
- CCR5 (C-C motif chemokine receptor 5)
- CD28 (CD28 molecule)
- SDC2 (syndecan 2)
- VCAM1 (vascular cell adhesion molecule 1)
- MARCHF8 (membrane associated ring-CH-type finger 8)
- CLEC4M (C-type lectin domain family 4 member M)
- OCLN (occludin)
- FCER2 (Fc epsilon receptor II)
- IGSF8 (immunoglobulin superfamily member 8)
- BCAP31 (B cell receptor associated protein 31)
- EGFR (epidermal growth factor receptor)
